Compound: A-131701
Species: Homo sapiens
Database: Probes & Drugs

Targets (12):
- ADRA1A (adrenoceptor alpha 1A): biochemical pActivity 9.66
- ADRB2 (adrenoceptor beta 2): biochemical pActivity 5.41
- HTR2A (5-hydroxytryptamine receptor 2A): biochemical pActivity 7.08
- ADRA2B (adrenoceptor alpha 2B): biochemical pActivity 7.88
- DRD2 (dopamine receptor D2): biochemical pActivity 7.71
- DRD1 (dopamine receptor D1): biochemical pActivity 6.14
- ADRA1D (adrenoceptor alpha 1D): biochemical pActivity 9.01; cellular pActivity 9.29
- ADRA2C (adrenoceptor alpha 2C): biochemical pActivity 7.78
- ADRA2A (adrenoceptor alpha 2A): biochemical pActivity 7.02
- HTR1F (5-hydroxytryptamine receptor 1F): biochemical pActivity 5.47
- ADRB1 (adrenoceptor beta 1): biochemical pActivity 4.97
- ADRA1B (adrenoceptor alpha 1B): biochemical pActivity 8.16; cellular pActivity 8.47
